branch elongation involved in ureteric bud branching (GO:0060681)
Homo sapiens, miEAA, GO Annotations indirect mature

microRNAs (25):
hsa-miR-124-3p, hsa-miR-1295b-5p, hsa-miR-130b-5p, hsa-miR-186-3p, hsa-miR-1912-3p, hsa-miR-302b-5p, hsa-miR-302d-5p, hsa-miR-3136-5p, hsa-miR-326, hsa-miR-4439, hsa-miR-4513, hsa-miR-4753-3p, hsa-miR-4773, hsa-miR-500b-3p, hsa-miR-526b-5p, hsa-miR-589-3p, hsa-miR-6069, hsa-miR-6728-3p, hsa-miR-6819-3p, hsa-miR-6855-3p, hsa-miR-6857-3p, hsa-miR-6877-3p, hsa-miR-7-5p, hsa-miR-7109-3p, hsa-miR-943
